GO term: positive regulation of cristae formation
Species: Gallus gallus
Database: Gene Ontology annotations
Description: Any process that activates or increases the frequency, rate or extent of cristae formation.
Identifier: GO:1903852
Synonyms: up regulation of cristae formation; up-regulation of cristae formation; upregulation of cristae formation
Parent terms: is a positive regulation of organelle organization; is a regulation of cristae formation
Regulates: positively regulates cristae formation
Aspect: biological process
Evidence codes: IEA electronic annotation

Genes annotated directly (3):
- ADCK1 (aarF domain containing kinase 1): involved in, IEA
- MICU1 (mitochondrial calcium uptake 1): involved in, IEA
- PINK1 (PTEN induced putative kinase 1): involved in, IEA
